Organism: Arabidopsis thaliana
Source: Gene Ontology annotations
Aspect: biological process
Evidence codes: IEA electronic annotation

Genes annotated directly: involved in, IEA (18):
AT1G68110, AT5G57200, AT2G25430, AT4G32285, AT5G35200, AT4G40080, AT5G65370, AT1G14910, AT4G25940, AT1G03050, AT2G01920, AT4G02650, AT1G14686, AT5G10410, AT1G05020, AT1G25240, AT1G33340, AT2G01600

GO term: clathrin coat assembly
The process that results in the assembly of clathrin triskelia into the ordered structure known as a clathrin cage.
Identifier: GO:0048268
Synonyms: clathrin cage assembly
Parent terms: is a protein-containing complex assembly
